Absence of Tibia
Homo sapiens, Enrichr library Rare Diseases AutoRIF Gene Lists

Set type: genes associated with a disease
Resource: https://amp.pharm.mssm.edu/geneshot/

Genes (9):
- ALX4 (ALX homeobox 4)
- CAST (calpastatin)
- EXT1 (exostosin glycosyltransferase 1)
- GLI3 (GLI family zinc finger 3)
- MARCO (macrophage receptor with collagenous structure)
- PALM (paralemmin)
- PITX1 (paired like homeodomain 1)
- SHH (sonic hedgehog signaling molecule)
- TRPS1 (transcriptional repressor GATA binding 1)
